PMC7872201 F1
Homo sapiens, Enrichr library PFOCR Pathways 2023

Study: PMC7872201
Set type: genes read from a pathway figure of a published paper
Resource: https://pfocr.wikipathways.org/

Genes (10):
HADH, HADHA, FH, ACO2, SDHA, MDH2, ACY1, FLNB, ACAA2, SIRT3
